Set: STAT6
Species: Mus musculus
Database: Enrichr library JASPAR PWM Mouse 2025
Set type: genes with a predicted binding motif of a transcription factor near the promoter
Resource: https://jaspar.elixir.no/

Genes (2499):
Ddc Cela1 Slc28a2 CMTM2 Prr18 CYP4F8 Or56b1 Adgrf1 Mc5r Dus1l OR2AK2 Nell1 Or4c12 Cldnd1 Calhm5 Slc3a1 Fbxl19 Elp2 Tgm1 OR4C45 Or10q1 Dhrs7 Frmd8 Napsa Sdk1
Htra4 Rwdd1 Polr2g Polr3f ZNF446 UTP14C Pcdhga6 Arhgef25 Mpz Adrb3 Kcnk18 Cdcp2 Snrnp40 Mrgprg Vdr Map2k6 Ccl2 Dhdh Kcnj2 Ccna1 Proc Zmynd19 Gas7 Atp13a3 Ezh1
Nwd2 Atp13a1 Akap13 Aimp2 Mphosph10 Plpp5 Ampd2 Miip Il20 Tnfaip1 Plagl1 Ppp1r42 Mmp25 OR5T2 Grxcr2 Krt33a Ccdc180 Csf3r Myl3 Dlc1 Traip Krtap5-2 Cops5 Tmprss11d Foxa3
Pmis2 Snx12 Psmd9 Cish Rtcb Rnf14 Tmem267 Pecr Kif18b Foxi2 Tbata Taf4b Gab3 OR5P3 ZNF845 Mrpl58 Rfc3 Pacrg Dnajb13 Chchd5 Slc25a2 Btn1a1 Cpa6 Cst3 B4galt3
Ina Prl Myl6b UBE2L5 Gabrb2 Tnfsf15 Fastkd2 Cox18 Vwa3b Or51f1 Naa60 Nicol1 Ddb1 Zkscan6 Tex13b Lrrc23 Cmya5 Pcdhga5 Zp2 Ccdc40 Bche Dynlt4 Arsa Fuca2 Psat1
Ipo11 Nr2c2 Ear3 Cacng6 Dbh Pou2af2 Egr2 Actn3 Ttc28 Spock3 Micos13 CRIPTO3 Plin4 Dpep1 Ttc39b Tnnc1 Zfp598 Pank2 Cstb Tns3 Calb2 Fgd1 Pcdhb11 KHDC1L Ldb3
Aldh16a1 Isca1 Zfp326 Nr2e1 Pgk2 Clec5a Vldlr Larp7 Ddr2 Dusp12 Dsg1a Kifap3 Pigl Plac1 Taf13 Hrct1 Snd1 Ccdc8 Rpgrip1 Mrpl40 Dlg1 Psmf1 Hoxb3 Tmem276 Akt2
LRRC37A2 Ciita Dnah2 P2rx3 Il17f Xrcc6 Srp9 Calml4 Slc25a37 Cd180 Cdca8 Cimip2a Marchf1 Fezf2 Iws1 SULT1A4 Rad21l Dnai3 Il18r1 Ints10 Fbxl15 Ints3 KIAA0825 Psrc1 Ipo8
Mov10l1 Fcsk Gsr Retnlb Rbm3 Or51e2 Arhgap27 Pigg Cd72 Lefty1 Tyw2 Ankk1 Gpha2 Rragd Osr1 Rps6ka5 Sh3bgrl Jtb Gskip Ints7 Plcz1 Crtam Ucn3 Lyg1 Pthlh
Ces5a Vps28 Ccdc136 Mmp28 Col16a1 Sult2a1 Krt7 Slc14a2 Glipr1l1 Myh8 Htr3a Cxxc1 Tafazzin Timm22 Nans Magea10 Or4d10 Nova1 Ptdss1 Tnnt3 Znf83 Il13ra2 Htr3b Wdr44 Aebp1
Serbp1 Wnt8b Lifr Mfhas1 Ccdc89 Pigx Micu3 Kcnt2 Soat2 Mrps31 GGTLC1 OR7A17 SLCO1A2 Ric8a Otogl Prpf4 Aldh1l1 Zfp212 Steap3 Cbr1 Dennd4a Gal3st3 Cdc5l Usp44 Serpinb2
Trmt9b Mageb2 Ranbp3l Serpinb8 Mad2l1bp HLA-DMB Mpeg1 Mapk7 Hsd3b1 Ndufb1 Hcst Phlpp1 Fbxo48 Sel1l2 Chct1 Colec12 Pfkfb2 Mterf1a Akirin1 Epb41l2 Mei4 Mageb6-ps Spink6 Cdnf Hgfac
Exoc3l2 Clcnka Rbfox1 Or4c3 INS Plcb1 Rp9 Igf2bp1 Cxcr2 Srcap CYP4F12 Cep89 Rap1gap2 Vbp1 Suz12 Ddx46 ZNG1F Crispld1 Pccb Tmt1a Selenbp1 Obi1 Sox6 TGIF2LY Fmo4
Gimd1 Prdx1 Tank Hddc2 Tmcc3 Plin2 Arf6 Ccdc81 Phactr1 Umad1 Ccp110 Slc9c1 Sh3tc2 Prlr Tlcd2 Pign Trim55 H2ap Clcn5 Fcer1a Gorab Naa20 Maip1 H2al3 Kcne2
Ucp2 Capn3 Artn Fbxo43 Bpifb2 Exph5 Tmem183a Tshz1 OR2T7 OR10AG1 Gba1 Slpi Tirap Evi2b Slc25a21 Tifa Siglec15 Phgdh Slc35e4 Mob3c Rag1 Slc18a1 Spink1 Fem1c Tmem275
OR1F1 Ahsg Gpam OR2L8 Mphosph9 Rexo5 Pdcd6 Syn1 Tmem69 Fer Aak1 Hes2 Mageb5 Rimbp2 Krt36 Minar1 Ecscr Or9k2 Rps15a Ifrd1 Cdpf1 Nprl2 Bcl2 Immp1l Myl2
Ifngr2 Bzw2 Arl14epl Asb9 Ccdc54 OR2A2 Gata6 Smoc2 Sack1a Cd3d Dapp1 Gstz1 Ypel5 Ms4a5 Ippk Cxadr Hspa1b Cntrob Ift56 ZNF233 Tmem139 Zfp217 Tsga13 Epha3 Vpreb1a
Dyrk2 PRR23B Trpa1 Zpld1 Mogat1 Aspscr1 Afg2b Or2f2 Ncor1 Sugt1 Cd3e Frrs1 Col3a1 Slc16a4 Fam170b Gga1 Esr1 Or52r1 Pmp22 Pxmp2 Zfp661 Rbm8a Kcnj15 Ankrd37 Adcyap1 Capn13
Mdh1b Agxt2 Pom121l12 Klhl42 Fermt3 Cpsf1 Or8k3 Mepce Coq4 Ppp4r3c1 Vps39 Myo3b Nudt22 Gsdma Nxf3 KRTAP10-11 Eif4e2 Ftcd Rpl23a Unk Rarb Arhgap25 Pcdhb13 REG1B Bak1
Mrps14 Opcml Nrm Or5an1 Jam2 Atg4b Or6b3 Senp7 Ccr1 Ern2 Erc2 Tmem17 Or2y1 Tmprss3 Setdb2 Scn3a Zbtb6 Prr15 Atat1 Togaram2 Pdss2 Zdhhc18 Aoc1 Gcnt7 Or4e1
Catsperh Pot1a Med10 Zfp580 Ppy Gjb5 Nedd8 TMEM191B Zfp775 Mkln1 Plpbp Nppb Dcps Unc13d OR5P2 Tmc4 Hsd3b7 Thoc2 Slf1 Heatr3 Ambn Glyat Kera Cd40 Sel1l
P2rx7 Tex13d Pou3f3 Or4k5 Ostm1 Nampt Kctd18 Rac2 Fmnl3 Il17b Dmrt2 Pagr1a Mc2r Pick1 Mrpl45 Zyg11a Kdm5a Lgmn Ip6k1 Itsn2 Cnot6 Vit Zmat2 Eya3 CHD9NB
Ociad2 B3gnt7 Fam217a Pros1 Gpr65 Tmem163 Pard3 Lamtor5 Phyhd1 Edn1 Klhl24 Ankrd34c Ccin Enox2 Ctdsp2 OR5T3 Ctxn2 Tmem132b Tnrc6a Pgbd5 Mycn Cdh9 Marcol Kcng4 Rab43
Piga Arhgdib Tmprss11a Serpinb13 CIST1 P2ry10 Cacnb3 Itga3 Idi2 Atg4a Tmem102 Mmp12 Sult1b1 SLFN12L Nr4a1 Pemt Gemin6 Csnk2a2 TNFRSF10D Smim44 Ccdc169 Gpr179 Dennd1a Prkaa1 Cdk3
Havcr2 Or4a47 Cxcl9 Relch Slc7a2 Dcc Or4k15 Gpx2 P2ry14 Polk Ubl7 Cald1 Chia1 Lrrc9 Tafa1 Usp36 Nsa2 Cldn12 Dnajc10 Slitrk1 Plp1 Zfp329 CST9L Ifitm10 Scml4
Ttc23 H1f2 Tkfc Cdh13 Ykt6 Bdnf KRTAP4-3 Ppp2r5a Aar2 Or9q1 Faxc Ahsa1 Atxn2 Frmd7 Slc35g1 Akap17a Sos1 Prkra Slco1c1 Sft2d1 Elp4 Tmem45a Slc52a3 Pdzd7 Cycs
Saxo1 Rpl34 Aldh8a1 Abca4 Immt Ift88 Hoxc11 Sh2d2a Tmem26 Lrit2 Ugt1a1 Pcnt St7l Ubr3 Syne1 Gstm1 Plk4 Zfp414 Atg16l1 Kdm5b Eif3j1 Tmem209 Sema4g Otop1 Tmem273
Ankar Eif4a2 Or8d1 Or10j5 Reep5 Rph3al Btbd3 Gpr55 Pou5f2 Cnot7 Ddb2 OR5F1 Ms4a13 Ccs OR5M1 Shmt2 Cfap144 Gpc5 Hrnr Pspn Hormad2 Ccdc80 OR4C6 Awat2 Fzr1
Nlrp12 BUB1B-PAK6 Bhlhe40 Krt18 Prss21 Sema5a OR8G5 Pate1 Gtf2h4 Plscr1 LOC112694756 Nudt16 Rpl13a S100a8 Rrad Ccer1 Zmpste24 Nol6 Klf8 Fshb Erbin Izumo1r Trp53rkb Zfyve27 Il16
SSX4B Vil1 Mest Ddi2 Yes1 Galt FTL Gbp4 Il3 Crispld2 Pigs Pir Ufl1 Kpna2 Eif1ax Serpina7 Or10g3 Kcnj12 Exosc6 Ubap1 Cabcoco1 Tceanc Lhpp LILRB5 Tnni3
Slc38a9 Sycp3 Adam20 Cdc26 Colgalt2 Ccr9 Rnf123 Plppr5 Pgp Prex2 Rgs4 Dysf Tbc1d22a Kcnj13 Slc49a4 Lipt1 Hjv Clic5 Cmtm8 Krtap11-1 Pnkd Ugt2a1 OR4C16 Lmntd1 Myt1
Kng1 Gk5 Babam1 Fancd2 Ppp2r2b Vwa5a Usp32 Eea1 Acaca Slc6a8 Ldah Klf3 Guk1 Ccer2 Xrn2 Ttc39a Lax1 Cetn2 Exoc1l Ctu1 Coq7 Mrps5 Smim12 Tasl Emc3
Il19 Cdyl2 Ppp1r9b Klk1 Azgp1 Ssu2 Ccdc201 Carns1 Ltbp3 Or5al1 Alpk3 Cd69 Atp6v1g2 Rasgef1a Fgf23 Nlrp9b Tsfm Cuedc2 Otud5 Foxg1 Gpr34 Impact Senp6 Sema4b Pter
Lcn8 Dido1 Haghl Ift74 CALML5 Elf4 Rd3l Sst Tnfsf18 CLCA4 Ap3d1 Lrrc49 Havcr1 Cgrrf1 Zdhhc11 Galnt17 Ptx4 Aldh1b1 Wee2 Rab34 Sptlc1 Hapln3 Eif4a3 PPP1R2B HSFY1
Prdx5 Nudt19 Mpg Arhgap18 Gpr161 Wdfy4 H2az2 Rad51d Galnt11 Ccl8 Ankrd22 Bicra Nt5c3 Tmem242 Marchf7 P2rx6 Dmac2 Hoxc6 Tmem61 Acap2 Lypd8 OPN1MW3 Rsl1d1 Them5 Baz2b
Ppp4c Exd1 Hapstr1 Ovch2 Sez6l Tsc22d4 Cd300lf Or1n1 Epha7 Slc16a11 Lix1 Gnrhr Hus1 Or6x1 Sirpb1a OR4F29 Cwf19l2 Gpr107 Krtap8-1 Ogdhl Cd79b Gfi1b Rnf133 OR8G3 Prrg2
Tnfrsf11b Sgta Kplce Tub Isg20 Acot9 Rbp3 Acot12 Mgst3 Tnfrsf18 OR5H15 Rrp1b Or10v1 Ruvbl1 Txlna B3gnt8 Lce1m Pdzd2 OR4A16 Gcsh Gabrg1 Prr16 Cuzd1 Bcr Dnpep
Svopl Trim69 Or5d18 Tagln3 Anxa10 Fhl5 Apoa2 Colec10 DYNLT1 Rp1l1 Zc2hc1c Kcnj9 Idi1 Actr1b Cimip6 Pam16 Gml Upb1 Iqcf1 Plxdc1 Zkscan1 Scg5 Polr2c Exoc6 Bmp5
Clpx Shroom3 TAAR8 RBMY1D Slc4a2 Atp6v1h TAS2R41 Cntn1 Mmp15 Capstert Fam161b Nfu1 Nccrp1 Sec61g Gpsm2 Ssbp3 Rps6kc1 Taf7 Lrtm1 Scaf1 Riox1 Rcsd1 Xiap Kifc2 Il10rb
Gpr137c Slc17a6 MORC2 Astn1 Tmem37 Ift38 Alg3 Cd24a Slc10a6 Zfp239 Nod1 Adhfe1 Rabep2 Vangl2 Hc Foxr2 Or5v1 Pla2g3 Ccn2 Mrpl1 Or5k3 Cd55 S1pr2 Ranbp6 Dhx34
Ezr Tmem35b Slit3 Trim26 Olfml2a Cd59a Ldb2 CCL23 Pm20d1 Tusc3 Stk36 Elapor1 CYP2A7 PWWP4 OR4C46 Coq6 Icos CYP3A5 Pttg1ip2 Gpr15lg Gsdmc Ube2f Serpina9 Tas2r146-ps1 Malsu1
Nipsnap1 Pnma5 Prcc Qpctl Or10s1 Gatad2a Cldn5 Cep55 Bpifb1 Hmgb4 Ifnl2 Cylc1 Cwc22 Mysm1 Cd22 Pla2g2f Ahsp Usp24 Arhgef12 Rnf41 Thsd8 Cherp Slc35f1 Prkd1 Hmgxb4
Fam168a Pakap Chordc1 Edc3 Gpr52 Arvcf Hdac4 Nup160 Atp10d Sgcb Sft2d3 Atoh7 Or4a15 Krtap3-3 Gfra4 OR2AP1 Ing3 Apba1 Pcdha8 Il36g Cdk5rap3 Tas2r142-ps5 Nox3 Grin2d Nop16
Vdac2 Pclaf Sar1b CDY2A Ubtfl1 Il9 MS4A6A Alkal2 Gbp6 Spdl1 Lgsn Smcr8 Aadacl4 Itga11 Frmpd3 Sting1 Ecm2 Tex38 Oscar Doc2a Zfp503 Ovol3 Pzp2 Ppp1r17 Stc1
Hoxd10 Ergic1 Tbc1d16 Or13a1 Acer3 Sp8 Ier5 Ccl5 PRAMEF7 Fn3krp OR51C1 Tg Pip5k1a Ccl17 Dclk1 Pcgf3 S100a5 Cdc42bpa Nop14 Slc9b1 Chfr Ints8 Trem1 Slc38a4 OR7D4
Isx Lsm12 Or4s2 H3c13 Qpct Got1l1 ST20-MTHFS Ccn5 Trim5 P2ry13 Il18 Bcl9 Letmd1 Cd209a Dlgap2 Btnl2 M6pr Srarp Lyrm9 Mmp19 Itprid1 Ccdc93 Champ1 Krtap15-1 Spata9
Gad1 Mmachc Ttc29 Dnai2 Cdk5 Trim66 Ackr1 Serpinb9 Adra1b Or4d2 Insl6 Aipl1 Cd209b Ugt1a6a Myh15 Ugt1a7c Tmem144 Opn5 Akap9 Ncr1 Vwce RNF113A Tbccd1 Clec10a Kcnj5
Armcx3 ZNF688 Twist1 Or5b12 Flot2 Bmerb1 Blcap Or10x1 Agmo Arap1 Slc12a5 Plcg2 Gapt Tmem174 Aars2 Lnpk Nudcd2 Aifm1 Fuca1 Hyou1 Alg11 Mrpl53 Nipal4 Cd52 Efcab10
Or52a5 Ikzf3 Aldh1a1 TRIM6-TRIM34 Slc6a12 Dnajc25 Acvr2b CYP4F2 Timmdc1 Hmx2 Pfkfb4 Tmem125 Castor2 Ednra Tll2 Ubap1l Ppm1b Atf7 Ucma Tgm3 Scd1 Hspa14 P2ry12 Apcdd1 Mks1
Csta1 Calcoco1 Or10w1 Zc3h4 Ift140 Angpt1 Fpr2 Peli1 Klrk1 Gpr157 Septin8 SERPINA1 N4bp2 Crb1 Abcb8 Ncf4 Mmp8 Nutf2 Or9q2 Rrp7a Ccdc191 OR5K2 Itgax Slc4a1ap Pcdhb6
Ptp4a3 Loxl2 Srd5a1 Epsti1 Pard6g B3gat2 Smco3 Tigd4 Fam237b Pgm5 F5 Gpr149 Ca2 Tmem154 Zftraf1 Hsd17b11 Niban1 Spdya Bex2 ZNF839 Or2h1 Wdr27 Mlip Ppp1r16a Rarres2
Tmem165 Or10g9 Rin2 Slc41a1 Mmd Chga Sspn OR5AC2 Hook3 Eno1 Aldh3b2 Ctsd Hoxc4 Glra2 Slc12a1 Pde6b Ermard OR1A2 Pcdhb4 Flacc1 Mtrfr Ift20 Lhx6 Fhit Ssc4d
Tlr8 Acsl5 Gimap5 Arb2a Palm3 Tbc1d14 Tmem217 Slc6a20b Ptpre Csn1s1 Slc29a2 Tefm Flnc Sh3bgrl2 Or10d3 Lrrtm2 Phf11 Fam227b Sorbs2 Actl10 SPDYE21 Hnrnpc C1qc Usp5 Ifrd2
Pcdhga2 Ang Ube2n Abcb1b Angptl2 Ostc Galntl6 FAM9B Igbp1 Lmnb2 Capns2 Rgs18 Mindy4 Dpf1 Ptpn5 Tmprss5 Il1r1 Potefam1 Ndufaf7 Clrn3 Crocc2 Crybg3 Or52k2 Parp14 Acp4
Lamb1 ZNF780A SERPINB1 Psd3 Prg2 Suv39h2 S100b Rlig1 Wdr25 Rttn 6430548M08Rik Glmn Trim31 Mcrip1 Prmt2 Uqcrh CES2 Pdia4 KRTAP4-5 Grid2ip Vps51 Cyb5r4 Fam177a Ccdc198 Or4c11
Zcwpw1 Dip2b Acox3 ZNF274 Scpep1 Fam170a Dnaaf3 Radx H2ac20 OR8H3 Pja1 Poldip2 Rdh16 Dus4l Mtm1 Mrps23 Pdhx Pus10 Fstl5 Pard3b Col5a2 Mgarp Rbm10 Flad1 Iqcm
Mier1 Vps45 Rin3 Plekha4 Cyp7b1 Msantd5 Msantd7 Kcnk2 Tacc1 Ttll6 Ces4a Ero1b Or52n1 Spice1 Sephs1 Slc38a1 KRTAP13-3 Rgs9bp Rpl35 Ccdc196 Exosc2 Or6k3 Ifit1bl2 Pet117 Ildr1
Dcun1d5 Exosc4 Tmem71 Gpr174 Serpinb7 Dcaf15 Lrrc74b Btf3l4 Alkbh1 Nsmf Or10z1 Eqtn Clec2d Traf5 Fbxw20 Sdr16c5 Polg2 Tspan6 Ceacam20 Evx2 Ntrk2 Lias Tmem184b Iba57 Efhb
Mrpl44 P3h4 Sdhaf3 Ktn1 Lrrfip2 Ctsg Or2ag2 H2bc11 Or4f6 Adh7 Mcm3ap OR5K4 Stx17 ZNF34 Ldlrad4 ZNF362 Osbpl8 Slc19a1 Ola1 Exo1 Slc71a2 Rft1 Lgi1 Or4p4 Mug2
Fgf14 Arg2 Naif1 Il17d Zc4h2 Pdk3 Hnmt Or5b3 Sema3d Cadm1 Pih1d1 H1f1 Foxn3 Alox15 Egfl7 Clec4a2 Utp11 Rtp4 Impdh2 KIAA0040 Eppin Dmap1 Plekha1 OR8K5 VN1R5
Higd2a Or1r1 Rpp30 Numbl Lingo4 Ccl24 Svs3a Rdh14 Rpa3 Hid1 Or5m8 Pjvk Tubb3 SLC22A9 Efcab3 Gdap1 Habp4 Rbmx2 Rack1 Gpnmb Sptan1 Rnase4 Bbs7 Or52n4 ZNF892
Unc93a Gsdme Armc3 Dnal1 Atox1 Rbm18 Dynlt2b Mocos Tekt3 Scara5 Akr1b10 Dynll1 Gstt2 Thrsp Rgs20 Adi1 Cyp4b1 OR51V1 Ipcef1 Zfp488 Eef1akmt4 Sf3a3 Gpc2 Phykpl Chst8
OR14C36 Hoxb6 Tmem86b Bpnt1 Wdr3 Slc5a8 Borcs5 Cystm1 Cep19 Tmem115 ZNF429 Gdf5 Cul1 Tslp Snap23 Ntn4 H2ac1 Tagap Abca9 Grhl3 Ndufaf6 TRIM22 Dmtf1 Cebpz Pglyrp1
Ms4a3 Cndp2 Ssrp1 Pias1 Vipas39 Mmp13 Vasp Nbas Rcc2 Nr2f2 Gkn2 SPIN2B Hamp Slc48a1 Ercc5 F7 Wt1 Ccdc87 Mturn Plch1 Slamf1 Slc9a2 Lsamp Spink7 Gbx2
Aph1b Slc25a34 Myo1g Ap3s2 Rplp1 Mapkap1 Klk6 Stard8 Kcnk13 Sptlc2 Thbs2 Tmem52 Sox15 Pnpla8 Trhr Or6c70 Sf1 SULT1C3 Nf2 Atad1 Lrat Slitrk2 Donson Ro60 Lsg1
Ascl3 Nasp Nrbf2 Tnp2 Ros1 Vsig4 Gbgt1 Optc Acsm5 Lrrn4 Msgn1 Lime1 Lypla1 Atp2c2 Rfesd Cacna1d Ifna7 Catsperb Dipk2b H2bc15 Gsta5 Pogk Tmod1 Spop Shc3
Tspan8 Cripto Shroom2 Bhmt Or5a1 Wwc2 Chrna9 Itgb1bp2 Gsg1l2 B3galt2 Or51b6 Haus5 Ccl7 Cyb561d2 Smim26 Frmd4a Anxa7 Apol7a Bcl2l1 Srfbp1 Cdh12 Perm1 Cnga4 Polr1a Pdcd1lg2
Ythdc2 ZNF623 Sstr4 Cpne2 Cxcl10 Kif14 Clvs1 Eps8l1 Inpp5d Ubxn2a Lrpprc Ascc2 Tmem258 Cdkn2c SPINK9 U2surp Dtd1 Clstn1 Lrrc8e Irf2bp1 LPA ZNF7 Zc3h12d Cep43 Tmem212
Naf1 Dync2h1 Ly6k Gpaa1 OR5L1 Jarid2 Tmem106b Il18rap Pmel Wnk3 Clec4e A1bg Cmtm3 Desi2 Cgn Sucnr1 Hao2 Blnk Top3b Hesx1 OR8U1 Cracr2b Or10a3 Musk Cep112
Stx8 Mylk2 Slc13a4 Prkn Ccdc77 Tada2a Mtx1 Hsbp1l1 Wrn Spink8 Scarf1 Or51q1 Or52m1 Esx1 Zfp3 CES3 Tbc1d7 Itpa Dtwd1 Capza3 Sec61a2 Myl1 Slc37a4 Apex2 Or3a1
Slitrk5 Kpna1 Ifi211 Or6n2 Ca7 Metap2 Il4 SLCO6A1 Rnf151 Rmdn2 CLDN34 Btbd16 Or2w3 Pgrmc1 Gpr183 Hmmr Klhl6 Or52p1 Chrdl2 Rbms2 Zfp879 Arl9 Dynlt5 Ssr2 SLFN11
Fam13a Cela3a ZNF510 Pik3c2b Klhl12 Pcdhgb7 Lrrtm3 Catspere1 Oosp2 Pcdhga4 Nkx2-3 Arid1a Trpc6 Moap1 Acot1 Bcl2a1a Sfi1 Tac4 TAS2R10 Or51l1 Smlr1 Ubd Ppp6c Brinp3 Il18bp
Pla2g7 Tyro3 Mymk Slc30a4 Gtpbp10 Oas1b Tmem59 Trpt1 Sltm Mcm3 Ptges3l Mipep Acot6 Agxt S100a9 Abcg8 SERPINB3 Phactr2 Chuk Fscb VN1R4 Ypel3 Atg14 Dynlt3 Laptm4b
Tmem169 Or8b12 Pmp2 OR5W2 Acer2 Telo2 Pmaip1 Ubxn2b Ido2 Or10ad1 Hnrnpr Otud6a Or2l13 Mrpl13 Pdyn ALPP Srp54a Bcl11b Tes Mlycd Ndufb11 Shprh Ndst4 Fhip1a Fen1
Taf1a Airim Mcm5 Marchf11 Mrps33 Cmtr2 Plaa Atp6v0e Hdx Cfap300 Tlr6 Rpl29 Sv2a Snrpd2 Stag3 Crhr2 OR7E24 Ppa2 Rgs8 Mphosph8 Maob SPATA31F1 Mfap4 Tfcp2 Gata3
Dcaf11 Bmp15 Chit1 Ppp2r3c Mybbp1a Nlrp4e Or5ar1 Srpx Hemgn Olfm3 Aurkaip1 Or6c76 Atp5mf E4f1 Defa6 CLEC4C Mbd4 DEFB132 Hoxd11 DYNLT2 Mrgprx1 Ap4e1 Dnase1l1 Lrrc51 Fcamr
Hsd17b7 Tmem225 Agtr2 Pcdha10 Zfr2 H4C15 Ppil1 Dtl OR10G2 Zfp385c Pip4p2 Creb3l2 Erich3 Mlh3 Zcchc17 Vegfc Ogfod2 Actl6a Otp Kctd16 Tcea1 Txnip Rbfa Ssbp2 Slirp
C1ql2 Itgal Csk SLCO1B1 Fam174c Taar1 Map3k19 Syt14 Tmx1 Pcdhga1 Nme6 Srpra Or5ap2 Or8j3 Dnajc9 Pex11b OR13F1 H2ab2 Gzmb Smtnl1 Pde3b Hpgds Rcan2 Slc9a7 Fbxl4
Hmg20a Ccl19 LOC107987479 Sdcbp Mycbpap Tmem208 Rab17 Spaca1 Rab33b Ptprd Hoatz Homer3 Sec16a Lin7a Lyz1 Tmem176a Scn7a Numa1 Rad51 Snai2 Eps8 Commd8 Pcdha9 Izumo3 Per3
Engase Lrrc39 Prss55 TCL1B Soat1 Obp2b Creb3l4 Pfdn1 Tlcd3a Txlnb Ehd3 Gtf2e1 Gdap1l1 Mef2d Phactr4 Tigit Zscan22 Klrc1 OR2T5 Hand2 Napepld Tmem182 Strit1 Clcn4 Arln
Ccnb1ip1 Pebp4 Sec23ip Mrpl47 Ovgp1 Tpsb2 Rims3 Ift70b SGO2 Tceal6 Pcdhb5 Cfap20 Lrrcc1 SUPT20HL2 Gbp2 Btla Ahcy Hectd1 Dbx2 C1galt1c1 C8b KIAA2012 Ogt Irgm1 Myo15a
Arpp19 Cdx4 Rfc5 Akr1e1 Ldlr Atosb Paqr8 Dag1 Ppm1j Dennd6b Mxra8 Nxph2 Lmod3 Hsd17b4 Prkd2 TAS2R4 OR14A2 Wnt1 Mtfr2 Ier3 Carmil3 Sftpd Nppc Stk32a Bok
Msr1 Tyrp1 Izumo1 Pcdhga7 Vtn Nanos1 Acta2 Pla2g12b Clec4f Nanos2 Msn Vma12 Dennd5a Zmat5 Samhd1 Pcdhb14 Ccdc182 Tspan31 Leng1 Cplx4 Krtap7-1 Dusp6 Zfp800 Rps16 Gfm2
Fmo3 Ccdc73 CTAG1B OR10H2 Pwp1 Gcnt3 Cdk2ap2 Agtr1a Olfml1 Cct3 Mia3 Rlim Sgcg Slc2a2 Ppp2r1b Spata45 Cd1d1 Lmf1 Uqcr10 Diaph3 Or4l1 Fam240b Ptprb Ms4a2 Sucla2
CEACAM21 OR7G2 Or11h4 Top3a Adam30 Ascl4 Serpinb6a Timm8a1 Kcnip4 Stab2 Asb4 Ext2 Chchd4 OR2A1 Ncoa3 Dnajb11 Or5m11 Traf3 Lsm2 Sys1 Mrpl37 Eci2 Sepsecs Eri3 Fdcsp
Smim13 Cldn2 H2bc13 Gdap2 Polr1b Pcdhgb6 Klrb1 Hoxa1 Tdrd1 Haao Cfap95 Casr Cilp Lamp5 Tfec Capn10 Adra2c Ptges2 Vps33a Safb2 Pnrc2 ZNF878 Tmem176b Tnr Atf4
Gsdmd Pcdha4 Zkscan4 Spam1 Znhit3 Slc25a17 Bex3 Trem2 Snrpf Spag11a Rnf150 Garem1 Slc25a24 Cyb5a Or52n2 Dnajc5 Prss2 Trim43b Pcdha6 Ak1 Slu7 Btnl9 Il5ra Rundc1 Cd226
DEFB136 Scimp Psma6 Klhl41 Tec Rbbp8 H2ac4 Uimc1 Oprk1 Cpa4 Ccl11 Gdf10 Lrrc8d Vgll1 ISOC2 OR4X2 Efcab7 Tmem156 Antxr2 Pigu Smap1 Ager Dspp Myf5 Wdr20
Dntt Calcb Ssmem1 Mtmr1 Dnase1 Tmem39a Cnpy2 Psmd2 Slc10a1 Nat8 Ggct Styx Trmu Plat Adam21 Sft2d2 Txndc11 Il33 Kbtbd12 Abca7 Wdfy1 ZNF724 Postn Pnkp Tnip2
Prmt9 OR7G3 Kmo Pvalb Rbm41 Smco2 Utp23 Pld4 Arhgap9 Trex1 Upf3a Or5b21 Ppt1 Ing4 Cimip7 Dmd Raver2 Cs Ptprc Cxcl3 Or51f2 Rps2 Ppp1r15a Pdpk1 Plac8
Enpp3 Pes1 Esam Ctxnd1 H2BW1 Or4c15 Tpm1 Foxc2 Acan Smim40 Fgf10 Ccdc91 Brd3 Uqcc6 Batf OR10H3 Slc7a11 Psmb8 Snrpb2 Acod1 DEFB131B Nlrp1a Slc9a4 Zfp827 Ttr
Nme7 Nkx1-1 Gapdh Or6c6 Prr5l Rbm25 Ereg Gclm Il23r Spink13 Psma7 GRAPL Lmod1 Or5m3 Mrpl33 Espl1 Igfbp6 Hs3st5 Ces1g Cpa5 Gpr108 Wdr55 Gfral Or56a3 Flywch2
Iftap Ttll13 Qars1 Poglut2 Gorasp2 Asb14 Pklr Pcdhb7 Slc6a1 Ppp3ca Cdh26 Odam Tram1l1 Or4k2 Cgnl1 Kat14 Cubn SERPINA3 Ginm1 Igsf9b Knstrn Mybpc1 Or9i1 Vegfd Snx16
Cdca3 Bco2 Myct1 Rab2a Rigi Riok2 Ftmt Syt8 Rnase9 Cdh19 Papss1 Smarce1 Pnlip Nars2 Or4b1 Nphs2 Spata3 Spry1 Slc39a10 Ube2t TAS2R14 Slc10a2 Ckmt2 Gga2 Poli
Snapc5 Armh3 Kcnmb3 Nemp2 Tmem123 Id3 Pex12 Cpsf2 Bmp1 Zfp410 Pafah2 Bcl2l14 Zwint Il22 Ovca2 Selenop Dpep2 Map4k2 Fam246a Bub1b Nt5e Sgpp2 Kansl1 Xaf1 ZNF226
Fbxo7 Myo1e Nmi Mei1 Mns1 Bbs1 Lsm14a Pgghg Chac2 Krt8 Cntn2 Or51b4 Irf8 Ogg1 Gpx8 Ifnb1 Txnrd3 Rabl3 Tmem35a Scg2 Ppp1r14c Tmem45b TAS2R13 Homez Arl10 Tsacc
Cd40lg Mtf2 Cckar Cdc42ep1 Dgat1 Fbxl22 OR7G1 Rrn3 Cetn1 Cd200 Lztfl1 Drd3 Sphk1 Fbxo34 Or52e5 Il11ra1 Pms2 Or5d3 Cxcl17 Mis18bp1 Wfdc5 Tead2 Zic3 Gpr35 Alyref
Rab18 Amelx Btg4 Rab3b Coasy Aifm2 Ankef1 Mllt11 Slc9a1 Cers2 Acad10 Phf6 Slc11a2 Celf4 Or5d16 ADH6 Grk4 RNASET2 Clps Cd200r1 Dennd3 Upk1a Nrbp1 Sox30 Vsig2
Ubl4a Sord Crisp2 Slc13a2 Calcrl Nxpe2 Lactbl1 Bckdha Gdnf Or2a25 H2bc4 Tnfsf13b Srpx2 Sstr1 Wars1 Vps53 Rps6ka6 Hspb9 Iqcj Abhd16a Spry2 Natd1 Zfp82 Or51a7 Serpina12
Gltpd2 Pcdh12 Tango2 Il20rb Sec24a Or4f17 Prkar2a Cramp1 Rab5a Senp2 Psmb10 Reg4 Lama1 ERVFRD-1 Pcdha11 Frem3 Cdca7l Rxfp1 Zfp512 Ess2 Odf2l Trappc1
